Organism: Homo sapiens
Source: Harmonizome dataset PFOCR Pathway Figure Associations 2023
Set type: pathway

Genes (7):
- BLK (BLK proto-oncogene, Src family tyrosine kinase)
- BLNK (B cell linker)
- BTK (Bruton tyrosine kinase)
- FYN (FYN proto-oncogene, Src family tyrosine kinase)
- GRB2 (growth factor receptor bound protein 2)
- LYN (LYN proto-oncogene, Src family tyrosine kinase)
- SYK (spleen associated tyrosine kinase)

Gene list: PMC1783068__F1
Proximal B-cell receptor-mediated signalling pathways (Pathway Figure Optical Character Recognition, )
Study: PMC1783068
Link: https://pfocr.wikipathways.org/figures/PMC1783068__F1.html
